# ZNF583 (zinc finger protein 583)

Organism: Homo sapiens
Source: ChEA3 tissue library, fibroblast
Content: genes co-expressed with the factor in samples of this tissue

Co-expressed genes (300):
USHBP1 SLC4A5 GOLGA6L22 IL40 AC010886.2 MAK FCRL1 CTB-1048E9.7 RPS3AP40 SHISAL2A RP11-713H12.1 ANOS2P PNPLA1 WDR17 AIM2 GALR1 AC009961.2 RP11-555K12.1 ADGRG4 FTLP10 DNAAF6 MED15P9 TRIT1 IL2RA RPS6KA3
C8orf74 RP11-7G12.1 DIP2A RTN3P1 RILPL2 PRR13P5 TEX13C RPL23AP21 AC007969.5 TINCR CPAMD8 CEP250 MRPS33 CHRNA7 DRAXIN AC016691.2 TMEM134 SEPTIN12 CCDC158 ZBTB8A MISO1 IFNLR1 ATP1A2 PXYLP1 GSDMA
MCCC2 ZSWIM7 ACACB TPT1P6 DRC7 VMAC ZNF554 AMD1P4 SCML4 BARX2 RPL7P41 CATSPERB GYG2 NFAM1 B3GNT4 GTF2IP11 GLB1L2 SMIM11B CA6 SULT1C4 CARF DSTYK LY9 ZNF721 AL354828.1
SANBR TMEM91 IGHVII-20-3 WHAMM HMGB1P8 NPIPA2 TMPRSS2 LUC7L RTBDN GNPTG FTLP3 SPESP1 LRRC57 ZNG1F SPACA9 SCAI PDE4C SYNE4 RP11-548H18.2 MTATP6P27 PRDM5 DNAJC5G UNC13C DOC2B ARHGAP42P4
MRPS17P1 DNAJC7 GAPDHP66 ZKSCAN3 SLC25A4 ITGAD RAB40B DHODH UBE2Q2P2 CEP19 TSGA13 OVOS2P LRG1 KIF6 SLC36A3 CMBL FLCN MISP RNASEK-C17orf49 HPSE TERB1 NCR1 MAPK13 CHURC1-FNTB MACROH2A1
KLK11 WHAMMP2 NXNL2 SPATA21 ZNF468 ABHD1 ZNF737 RSU1P2 RPL37P6 MYL10 RP11-390M11.1 SERF1B ANKRD36BP2 TM4SF19 OR7E13P LYPD5 CRX ZNF670-ZNF695 IGSF6 PDHX HVCN1 CLK4 MTND5P10 CCDC122 KRT42P
CTB-134H23.3 RP1-217P22.2 RABL3 AUTS2 STAP2 DENND5B CLCN2 AKNA HNF4G MMP23B POC1B CCDC30 SLC44A3-AS1 LONP2 DCDC1 TMEM68 SLC60A1 EPC1 RP11-307A17.2 TUBG2 ATP6V0A2 AGBL4 C6orf163 ASPSCR1 NME9
FAR2P3 FAM3B PTCHD1 WDR93 PSMG4 RPP30 ZNF506 SRPK3 SLC51A CEP89 DPH1 RP11-1348G14.1 GMFG DGKH LRRC77P TRPM8 UNGP1 KLHL35 A2ML1 MTCO1P22 TCAF2 ZIM3 SETD4 SUN3 RP11-288H12.3
SLC2A8 RP11-266L9.1 LINC02210 CMB9-22P13.1 TANGO2 OGFOD3 AC013474.4 TM2D1 NARF TMEM231 RP5-1198O20.5 SAMD5 CYP4F3 FN3K TMPRSS11BNL UPF3AP3 DDX50P1 PRRG4 GNAL PAAF1 SPACA6 AC005281.1 TF ATP6V0D2 RINL
FAM186A TSPAN5 MED6 PNPT1 MTND6P3 ATP1A4 RP11-515E23.1 CFAP299 STMND1 STRC SLC26A8 RP11-231P20.2 CA5A TLR10 BDH1 DNAAF1 GEMIN6 IGHVII-23-1 ONECUT3 ZC3H12D SIGLEC8 PRPF38A DNAH3 ZNF844 PAPOLG
SPN SHROOM4 RDH13 ST3GAL6 SLC16A12 CTC-454I21.3 RP11-454F8.2 PLEKHD1 SFTPB TOMM7 PGCKA1 ZNF843 NPIPA3 ZNF556 DUOX1 KCNG4 BLVRA BSND ZNF585B FCRL2 RP11-331G2.6 FTH1P4 ZNHIT3 C12orf43 TSEN2
MRPS17 NWD1 ZNF793 NOTO ALDH8A1 TLCD2 CAMLG SRGAP1 NFATC2IP CXCR2 ZIK1P1 DOC2A RP11-551L14.4 AIRE KIAA1217 MTND1P23 KRTAP9-6 SLC25A34 TMEM192 CATSPERG MPV17L ELP4 TCF23 ASPA TMX2
